LRRC71 (Homo sapiens): relations recorded in curated interaction databases

LRRC71 interacts with HSCB (IntAct/BioGRID) [PMID 28380382]; PDCD11 (IntAct/BioGRID) [PMID 30021884]; PRKN (BioGRID) [PMID 35509820].